Organism: Danio rerio
Source: Alliance of Genome Resources curated wild-type expression
Aspect: zebrafish anatomy

Genes expressed here (1):
- ight (immunoglobulin heavy constant tau): (Cleavage:4-cell, western) PMID:33858963; (Cleavage:4-cell, immunohistochemistry) PMID:33858963; 1 more

Structure: chorion
The egg shell.
Identifier: ZFA:0000329
Parent terms: is a extraembryonic structure
